Organism: Homo sapiens
Source: Enrichr library COVID-19 Related Gene Sets 2021
Set type: gene sets from coronavirus studies: infection signatures, host interactors and screen hits
Resource: https://maayanlab.cloud/covid19/

Genes (467):
CPNE1, RPL27A, POLD4, EFTUD2, ZNF775, AFAP1, LTBP2, EIF3B, ID3, NNMT, CLIC1, LRRC23, RPS19, EFNA1, PLEKHN1, CDCA4, GSTM2, CXCL1, COL5A1, CENPT, SOCS3, PTPRF, CDK4, PDAP1, BOP1,
IFT43, TK1, SNRNP25, ACD, RPL36, SNRPB, VIM, LMNA, MCM3, RRAS, NTPCR, EHMT2, GPATCH4, KRT15, CAPN12, CEP250, RPL41, PNPO, PALD1, DMKN, TOP1MT, CKS1B, ACTN4, MYBL2, EIF5A,
NINL, IGFBP4, FSTL1, FBLIM1, LSM7, RPL24, NHP2, DHRS11, ARL6IP4, TGM2, ENO3, CTNNBL1, CXCL2, TBCB, MPP1, RPS14, SLC2A4RG, NME4, ZP3, MCM2, RPL37A, TNS4, XRCC1, THSD1, TMSB10,
KIRREL3, TEAD4, THY1, RPS3A, SLIT3, RPLP0, UPK1B, HNRNPC, MICAL2, S100A11, HMGB2, MYLK, SHC1, PHLDB1, DHRS2, ACAT2, EML3, UHRF1, NUAK2, RPL35A, NEK8, TCOF1, SORD, TNIP2, GREM1,
SPOCK1, RBM8A, DOCK2, C1R, PROCA1, AACS, MRPL11, CPNE7, IL11, SSRP1, GPRC5B, RPL23A, COL4A2, SNRPD2, RPL23, LAMC2, TMSB4X, HSD3B7, RPS27, PSMB6, NT5C, TM7SF2, NOP16, COTL1, RPS12,
EIF3G, NASP, DUSP1, TAF15, FSTL3, TMA7, TNFAIP2, MT2A, PSMB3, NDUFB9, ABI3BP, PARP1, CDC20, NGEF, UBXN1, CYP24A1, FDXR, RND1, MRPL12, MYO19, MPP2, MANF, RPL19, SLC25A6, PPM1G,
MOV10, SFN, RPL31, ZNF251, COL16A1, SRRM3, RPS8, UQCRH, SOD1, HIGD2A, PLCB3, CCT3, TUBB3, MRPL24, SOD2, COX6B1, SLC4A3, MYO1C, NDUFA1, MSRB2, S100A3, TRO, FLNB, FCHSD1, ANAPC11,
KRT18, LBH, TPM1, COL5A2, VASP, UBB, HSPA1A, NOP56, MYC, MRPL51, ALYREF, ARHGEF40, UBL5, RPL32, CTPS1, POLR2J, EBNA1BP2, MRPS7, RAB13, POLE, DKK1, SLC39A1, ARAP3, NOB1, PIN4,
ETNK2, ORC1, KRT80, PSME1, LMNB1, PMEPA1, RPS11, NDRG2, POLA2, CDH4, KANK2, LIG1, MCM7, ADCY7, CYBA, TOMM7, HDGF, ACY3, GPX3, ALKBH6, RPL35, TSPYL2, PRMT1, ITGA11, HCFC1R1,
EIF4A3, PLK1, ARHGEF19, BMP1, FTSJ3, NUCLEOLIN, NOSIP, APLP1, PSMC5, KCNH1, BCL7C, KRT19, RFXANK, TRIML2, ISOC2, BOLA1, TUBA4A, PREX1, ATP10A, HMGN2, PRR13, SPAG7, HNRNPM, PSRC1, ZCWPW1,
MDGA1, STIP1, MFGE8, RPS3, PFDN6, PRPF31, RPL7A, PHB2, PES1, GALNT6, C1QBP, MRPS21, IFITM2, DNAAF19, PLAUR, COL4A1, CEP164, KIF22, PDLIM7, GSTK1, AXL, FBXO27, CCDC12, ARHGEF25, IL6,
NRP2, EDF1, PDZK1IP1, ACTG1, NMRAL1, RPS7, GSS, COMMD4, RRS1, PFDN2, CCT7, CITED4, SAT1, RHOBTB2, DDAH2, GRHPR, CCDC57, DDB2, CACNG4, RFC2, PTMS, PAQR7, MYL6, STK10, KIF20A,
NDUFB10, PLAT, DBN1, UBE2C, PTK7, CYTH1, MEA1, RPL3, MRPS5, MMP2, DCTPP1, SYNC, TLCD1, NUDT1, TMEM141, PODXL, RPS29, REEP2, S100A6, CHAF1A, OBSCN, RPS25, PAF1, FDPS, WRAP53,
BRMS1, CLTCL1, DRAP1, CRIP1, WDR74, ARSI, AATF, SAFB, PMVK, NDUFS5, PET100, EHHADH, APEX1, KRT8, SAMD11, GSTZ1, PEAR1, GPKOW, POLD2, MYO1E, AKR1B1, TNNT1, RPL12, CHD3, CNTROB,
HSPB1, PLAU, LOXL4, THYN1, AFAP1L2, COPRS, RPL29, POLR2F, NCKAP5, PSMB4, RPL18, RUVBL1, CUEDC2, SPATA20, ITPA, PPP1R14A, TNFSF12, PTMA, PRMT5, ELFN2, RPL37, TPM2, EHBP1L1, PPL, CACNG8,
ITGB1BP2, TIMELESS, TIMM10, KIF5A, NELFE, EMC9, RAB34, GSDMD, MICAL1, FANCA, RPS28, RPS2, OSBPL5, EEF1D, NSDHL, STX4, P4HA3, MYOM3, EPB41L2, EFEMP1, SRSF7, NDUFB8, PTTG1, RPL27, TPX2,
TGFB1I1, LGALS1, PTX3, DPF1, ALKBH2, IMPDH2, AP2M1, TLCD2, FBN2, CFL1, IFI27L2, PFDN5, APEH, SAP30BP, TNFRSF12A, HAND2, SF3B2, TACC3, CGNL1, RHOC, SMTN, RPS27L, DNPEP, PXN, HMG20B,
PSMB10, LAMTOR4, MLXIPL, FKBP4, RPS21, RPS9, NOP2, SERPINE1, KCNN4, RPL11, HMOX1, PACSIN3, EGR1, KRT7, CCDC85C, CFB, FBL, DDX27, OLFML2A, S100A13, PLCD1, ANK1, PSME2, NUDC, FLNA,
NR2C2AP, AK1, BCL2L12, RILP, PDHA1, APOC1, ANPEP, NDRG4, IL32, WWC1, CPNE2, TP53I3, IGFBP7, PIF1, TRIP10, ERBB2, COL7A1

Set: 500 genes up-regulated by SARS-CoV-2 in A549-ACE2 cells from GSE154613 RS504393
Study: GSE154613
